Drugs and their targets in the Therapeutic Target Database (DSigDB)
Organism: Homo sapiens

3-acetyl-7-hydroxy-2H-chromen-2-one: inhibitor of MIF
phenylpropanolamine: inhibitor of MIF
CHEMBL1288977: inhibitor of MIF
3,3,3-Tris(4-chlorophenyl)propionic acid: inhibitor of MIF
COR100140: inhibitor of MIF; drug s of MIF
butyl 1,3-benzoxazol-2-ylsulfanylformate: inhibitor of MIF
3-(1H-pyrazol-5-yl)benzoic acid: inhibitor of MIF
CHEMBL253951: inhibitor of MIF
CHEMBL1253380: inhibitor of MIF
NSC695051: inhibitor of MIF
CHEMBL496155: inhibitor of MIF
CHEMBL1253381: inhibitor of MIF
CHEMBL199691: inhibitor of MIF
STK521720: inhibitor of MIF
4-iodo-6-phenylpyrimidine: inhibitor of MIF
CHEMBL1253383: inhibitor of MIF
CHEMBL1256155: inhibitor of MIF
Napqi: inhibitor of MIF
ethyl 7-hydroxy-2-oxo-2H-chromene-3-carboxylate: inhibitor of MIF
7-hydroxy-3-phenyl-2H-chromen-2-one: inhibitor of MIF
CHEMBL523238: inhibitor of MIF
caffeic acid: inhibitor of MIF, ALOX5
6-HYDROXY-1,3-BENZOTHIAZOLE-2-SULFONAMIDE: inhibitor of MIF, CA6
4-Hydroxyphenylpyruvic acid: inhibitor of MIF, F2
Mitemcinal fumarate: agonist of MLNR; drug s of MLNR
KOS-2187: agonist of MLNR; drug s of MLNR
GSK962040: agonist of MLNR; drug s of MLNR
CHEMBL333720: inhibitor of MME
Cgs-26303: inhibitor of MME
LCZ696: drug s of MME
THIORPHAN: inhibitor of MME
M100,240: inhibitor of ACE, MME; drug s of ACE, MME; multitarget of MME
Candoxatril: inhibitor of MME; drug s of MME
CHEMBL415967: inhibitor of MME
Daglutril: inhibitor of ECE1, ECE2, MME; drug s of MME
Talopeptin: inhibitor of MME
CHEMBL198055: inhibitor of MMP1
CHEMBL92608: inhibitor of MMP1
CHEMBL366010: inhibitor of MMP1
CHEMBL198543: inhibitor of MMP1
